Organism: Schizosaccharomyces pombe
Source: Gene Ontology annotations
Aspect: molecular function
Evidence codes: ISO sequence orthology

Genes annotated directly (1):
- oac1 (anion transporter): enables, ISO

GO term: isopropylmalate transmembrane transporter activity
Enables the transfer of isopropylmalate from one side of a membrane to the other.
Identifier: GO:0034658
Parent terms: is a dicarboxylic acid transmembrane transporter activity
